# pupal brain

Organism: Drosophila melanogaster
Source: FlyBase phenotype annotations (phenotypic class, or the anatomical structure affected)

Brain of the pupa.

Genes whose perturbation gives this phenotype (2):
- mnb (minibrain): mnb<d419> PMID:27601662
- ems (empty spiracles): ems<3> (somatic clone) PMID:17314131

Identifier: FBbt:00110194
Parent terms: is a brain; part of pupal central nervous system
